# mRNA 5'-cap (guanine-N7-)-methyltransferase activity

Organism: Candida tropicalis MYA-3404
Source: Gene Ontology annotations
Aspect: molecular function
Evidence codes: IEA electronic annotation

Catalysis of the reaction: S-adenosyl-L-methionine + G(5')pppR-RNA = S-adenosyl-L-homocysteine + m7G(5')pppR-RNA. m7G(5')pppR-RNA is mRNA containing an N7-methylguanine cap; R may be guanosine or adenosine.

Genes annotated directly (1):
- ABD1 (mRNA (guanine-N7)-methyltransferase): enables, IEA

Identifier: GO:0004482
Parent terms: is a N-methyltransferase activity; is a mRNA methyltransferase activity
